CREB3L2 (cAMP responsive element binding protein 3 like 2)
Homo sapiens, ChEA3 tissue library, liver

Content: genes co-expressed with the factor in samples of this tissue

Co-expressed genes (300):
TTC3, MARCKS, EXOC6B, SEC31A, GLG1, KDM5B, ZNF607, SCRN1, PAPSS1, PLEKHA8, IGF2BP1, LLGL1, GJA1, ZNF827, LHFPL2, CKAP4, BRSK1, MFGE8, TRIM71, UBFD1, FKBP10, APBB1, FGD1, SKP2, IGF2BP2,
TUB, PRRC1, APLP2, MEX3C, HDLBP, GTF2IP4, SERPINH1, CALU, TMEM200A, HYCC1, ARCN1, LRRC1, LAMC1, ANKIB1, CBX1, DBN1, ANKRD11, TRIM6, DPY19L3, GBF1, MAP4, CTSV, COPB2, MAGED1, BFAR,
MPZL1, VAT1, AP2B1, FZD7, SOS1, GPR107, ZNF532, PTPN13, HIC2, MTA3, CCDC93, LUZP1, RALGAPB, P3H2, DAGLA, ATP8B2, DCAF7, TRAM2, CARM1, CCNJ, ALDH18A1, MEGF8, RAB3GAP1, SLC7A6, GNB1,
MAP4K4, TRIM32, LAMB1, PNMA8A, ARMCX2, SLC25A36, IGSF3, LAMA1, NT5DC2, UBTD2, APAF1, NCKAP1, ATXN1L, PIGCP1, QSER1, ACLY, CTNNA1, FRAS1, IHH, ELOVL4, ARHGAP17, SMG6, CMTM4, NR6A1, CACHD1,
SPIN1, PRKCI, EPHA4, TCAF1, SPTAN1, EIF4G2, SNX30, NHS, TYRO3, FAM168B, ARID3A, PACS1, TMEM131, IWS1, TRPC1, FAM220CP, ARHGEF17, TRRAP, ZDHHC7, ANKRD13A, FN1, COPB1, POLR3D, ZNF711, CUL7,
ZNF737, COL4A6, NFYA, R3HDM1, EXT2, BCL9, GPR161, INA, GRIP1, BIN1, ZNF391, ATXN7L3, ROR2, TSPYL3, GFPT1, ZNF826P, CCDC6, SERTAD2, STK39, MANBA, HDAC2, PPP2R3A, AMOT, ZNF614, MAGED2,
PTK2, FNBP1L, AP3B1, NACAD, CAMK2D, PPP4R1, IGDCC4, COPG2, FMNL2, TCP11L1, EXTL3, GTF3C1, AP3D1, CBL, DESI2, DCTN5, DGKK, MORF4L1, HOOK3, TRIO, KIAA0753, VPS35, ATP2A2, PIP5K1C, CTPS2,
UBE2Z, COL4A1, RNF224, B4GALT4, MEAK7, CSRNP2, ENTPD4, FAF2, KHDRBS1, ZNF229, GNA12, DNMT3B, RPS6KA3, ACSL3, SND1, USP11, GABRB1, IGSF11, CTD-2331H12.5, MAPK3, PLEKHG2, ABL1, SYNJ2, BMF, UBA1,
DLG5, ACTR1A, SDK1, NSMAF, HNRNPA0, CCDC136, STX3, ANKRD17, ZNF702P, USP46, DNAJC13, ADAM17, EFNB2, DSP, ENAH, TPM4, USP22, RABGAP1, GALNT7, GOLGA3, ATP2B1, RAB23, KPNA3, SPIRE1, TRIM24,
ZNF416, MYO9A, INPP5F, LRRC41, ZBED4, PTPN14, SLC7A6OS, SEC61A1, RPRM, SLC25A24, CSNK2A2, EXOC7, ZNF286A, CAPN2, PRAG1, SLC37A3, RYK, SCAF8, HSPA12A, XPR1, CABLES2, COL4A5, GNS, CRIPTOP7, CLUHP10,
BRPF3, UBE2Q2, ARHGEF10, CDKL5, SLC9D1, VN1R81P, ESRP1, SMARCC1, ERMP1, CDH2, NPEPPS, AMOTL1, AC084219.2, PGM3, NRAS, ZFP42, COLGALT1, ZFR, TM9SF4, MB21D2, WASF2, G3BP2, CLDN19, BCORL1, STK24,
YEATS2, WWC3, SGTB, SESTD1, DCBLD1, DDB1, RAB11FIP5, HNRNPUL2-BSCL2, RAB3D, BAZ1B, KDM1A, CLIP2, VANGL2, RHOBTB2, ANKS6, CASK, IGF2BP3, OVOL2, ASAP1, SF3B2, PLXNA3, ZNF134, ZNF486, COL4A2, NCOA6
